Greenberg dysplasia
Rattus norvegicus, Rat Genome Database disease ontology annotations

An inherited metabolic disorder characterized by a defect in cholesterol biosynthesis resulting in fetal hydrops, severe shortening of all long bones with a moth-eaten radiographic appearance, platyspondyly, disorganization of chondroosseous calcification, and ectopic ossification centers that has material basis in homozygous or compound heterozygous mutation in LBR on chromosome 1q42.12.

Identifier: DOID:0111588
Synonyms: autosomal recessive lethal chondrodystrophy with congenital hydrops; GRBGD; Greenberg Skeletal Dysplasia; HEM Dysplasia; HEM skeletal dysplasia; hydropic chondrodystrophy and prenatally lethal type
Parent terms: is a autosomal recessive disease; is a calcinosis; is a osteochondrodysplasia; is a inherited metabolic disorder; is a Hydrops Fetalis
Evidence codes: ISO sequence orthology

Genes annotated directly (1):
- Lbr (lamin B receptor): ISO from OMIM; ISO from ClinVar PMID:18382993; ISO PMID:21327084
